# DDI2

Organism: Homo sapiens
Source: miEAA, miRTarBase mature

microRNAs (98):
- hsa-miR-106a-5p
- hsa-miR-106b-5p
- hsa-miR-1227-5p
- hsa-miR-124-3p
- hsa-miR-1277-5p
- hsa-miR-128-1-5p
- hsa-miR-128-2-5p
- hsa-miR-128-3p
- hsa-miR-1295a
- hsa-miR-1296-3p
- hsa-miR-137-3p
- hsa-miR-140-3p
- hsa-miR-145-5p
- hsa-miR-150-5p
- hsa-miR-15a-3p
- hsa-miR-17-5p
- hsa-miR-1825
- hsa-miR-186-3p
- hsa-miR-1908-5p
- hsa-miR-190a-3p
- hsa-miR-194-3p
- hsa-miR-199a-5p
- hsa-miR-199b-5p
- hsa-miR-20a-5p
- hsa-miR-20b-5p
- hsa-miR-216a-3p
- hsa-miR-25-3p
- hsa-miR-27a-3p
- hsa-miR-27b-3p
- hsa-miR-299-3p
- hsa-miR-302a-3p
- hsa-miR-302b-3p
- hsa-miR-302c-3p
- hsa-miR-302d-3p
- hsa-miR-302e
- hsa-miR-3151-5p
- hsa-miR-3159
- hsa-miR-32-5p
- hsa-miR-363-3p
- hsa-miR-367-3p
- hsa-miR-3681-3p
- hsa-miR-3714
- hsa-miR-372-3p
- hsa-miR-373-3p
- hsa-miR-3910
- hsa-miR-3913-3p
- hsa-miR-3919
- hsa-miR-4277
- hsa-miR-4436a
- hsa-miR-4446-5p
- hsa-miR-4491
- hsa-miR-4657
- hsa-miR-4700-3p
- hsa-miR-4712-5p
- hsa-miR-4717-5p
- hsa-miR-4731-5p
- hsa-miR-4755-5p
- hsa-miR-4756-3p
- hsa-miR-484
- hsa-miR-489-3p
- hsa-miR-5000-3p
- hsa-miR-5006-3p
- hsa-miR-5011-5p
- hsa-miR-506-3p
- hsa-miR-5089-5p
- hsa-miR-512-3p
- hsa-miR-5195-3p
- hsa-miR-519d-3p
- hsa-miR-520a-3p
- hsa-miR-520b-3p
- hsa-miR-520c-3p
- hsa-miR-520d-3p
- hsa-miR-520e-3p
- hsa-miR-520g-3p
- hsa-miR-520h
- hsa-miR-526b-3p
- hsa-miR-548p
- hsa-miR-551b-5p
- hsa-miR-5582-5p
- hsa-miR-5584-3p
- hsa-miR-5586-5p
- hsa-miR-5589-5p
- hsa-miR-5704
- hsa-miR-6083
- hsa-miR-619-5p
- hsa-miR-642a-5p
- hsa-miR-6504-3p
- hsa-miR-6506-5p
- hsa-miR-663a
- hsa-miR-6762-5p
- hsa-miR-6787-5p
- hsa-miR-6845-5p
- hsa-miR-7-5p
- hsa-miR-7151-3p
- hsa-miR-770-5p
- hsa-miR-92a-3p
- hsa-miR-92b-3p
- hsa-miR-93-5p
